very long chain acyl-CoA dehydrogenase deficiency
Mus musculus, Rat Genome Database disease ontology annotations

A lipid metabolism disorder that is characterized by deficiency of the enzyme very long chain acyl-CoA dehydrogenase that results in the inability to convert very long chain fatty acids.

Identifier: DOID:0080155
Synonyms: ACADVL; ACADVLD; ACADVL-RELATED DISORDER; deficiency of very long-chain Acyl-CoA dehydrogenase; very long-chain Acyl Coenzyme A dehydrogenase deficiency; VLCAD-C
Parent terms: is a muscular disease; is a lipid metabolism disorder; is a mitochondrial metabolism disease
Evidence codes: IAGP association of genotype and phenotype; ISO sequence orthology

Genes annotated directly (2):
- Acadl (acyl-Coenzyme A dehydrogenase, long-chain): IAGP from MouseDO
- Acadvl (acyl-Coenzyme A dehydrogenase, very long chain): IAGP from MouseDO; ISO from OMIM; ISO from ClinVar PMID:1; 1 more
